ZNF292
Homo sapiens, miEAA, NPInter mature

microRNAs (61):
- hsa-miR-105-3p
- hsa-miR-1276
- hsa-miR-1278
- hsa-miR-1283
- hsa-miR-1284
- hsa-miR-1290
- hsa-miR-130a-3p
- hsa-miR-134-5p
- hsa-miR-138-1-3p
- hsa-miR-138-2-3p
- hsa-miR-181a-3p
- hsa-miR-181b-5p
- hsa-miR-181c-3p
- hsa-miR-181d-5p
- hsa-miR-1911-3p
- hsa-miR-197-3p
- hsa-miR-200b-3p
- hsa-miR-200c-3p
- hsa-miR-202-3p
- hsa-miR-23a-3p
- hsa-miR-23b-3p
- hsa-miR-23c
- hsa-miR-300
- hsa-miR-302c-3p
- hsa-miR-30b-3p
- hsa-miR-30c-1-3p
- hsa-miR-3167
- hsa-miR-323b-3p
- hsa-miR-331-3p
- hsa-miR-338-3p
- hsa-miR-33a-3p
- hsa-miR-369-3p
- hsa-miR-374a-3p
- hsa-miR-374b-3p
- hsa-miR-377-3p
- hsa-miR-381-3p
- hsa-miR-410-3p
- hsa-miR-421
- hsa-miR-4262
- hsa-miR-429
- hsa-miR-4299
- hsa-miR-4311
- hsa-miR-452-3p
- hsa-miR-494-3p
- hsa-miR-520d-3p
- hsa-miR-524-3p
- hsa-miR-541-3p
- hsa-miR-543
- hsa-miR-548m
- hsa-miR-567
- hsa-miR-582-3p
- hsa-miR-583
- hsa-miR-624-3p
- hsa-miR-631
- hsa-miR-655-3p
- hsa-miR-7-1-3p
- hsa-miR-7-2-3p
- hsa-miR-767-3p
- hsa-miR-876-3p
- hsa-miR-889-3p
- hsa-miR-892b
